Disease: arrhythmogenic right ventricular dysplasia 10
Species: Mus musculus
Database: Rat Genome Database disease ontology annotations
Description: An arrhythmogenic right ventricular dysplasia that has material basis in heterozygous mutation in the desmoglein-2 gene (DSG2) on chromosome 18q12.
Identifier: DOID:0110081
Synonyms: arrhythmogenic right ventricular cardiomyopathy 10; arrhythmogenic right ventricular cardiomyopathy, type 10; ARVC10; ARVD10; familial arrhythmogenic right ventricular dysplasia 10
Parent terms: is a arrhythmogenic right ventricular cardiomyopathy; is a autosomal dominant disease
Evidence codes: IAGP association of genotype and phenotype; ISO sequence orthology

Genes annotated directly (3):
- Prkar1a (protein kinase, cAMP dependent regulatory, type I, alpha): ISO from ClinVar PMID:25741868
- Dync2h1 (dynein cytoplasmic 2 heavy chain 1): ISO from ClinVar PMID:23456818
- Dsg2 (desmoglein 2): IAGP from MouseDO; ISO from CTD; ISO from OMIM; 1 more
